# RNA exonuclease activity

Organism: Xenopus laevis
Source: Gene Ontology annotations
Aspect: molecular function
Evidence codes: ISS sequence or structural similarity

Catalysis of the sequential cleavage of mononucleotides from a free 5' or 3' terminus of an RNA molecule.

Genes annotated directly (1):
- cnot7.S (CCR4-NOT transcription complex subunit 7 S homeolog): enables, ISS

Further genes annotated to more specific terms (27):
xrn1.S, exd2.S, exd2.L, usb1.L, eri1.L, cnot8.S, noct.S, pde12.S, dis3l.L, cnot6l.L, parn.S, eri3.S, cnot8.L, dis3l2.S, cnot6l.S, noct.L, exosc10.L, isg20l2.S, parn.L, rexo2.L, dis3l2.L, pld3.L, xrn2.L, xrn1.L, eri3.L,
dis3.L, eri2.L

Identifier: GO:0004532
Synonyms: exoribonuclease activity
Parent terms: is a exonuclease activity; is a RNA nuclease activity
Child terms with annotated genes: RNA exonuclease activity, producing 5'-phosphomonoesters (28)
